ZNF285 (zinc finger protein 285)
Homo sapiens, ChEA3 tissue library, upper GI

Content: genes co-expressed with the factor in samples of this tissue

Co-expressed genes (300):
KLHL26, SNX29P1, NIPSNAP3B, BRINP1, AC062022.1, RPL23AP12, CST8, RP11-293G6__B.8, GS1-541M1.2, AFG3L2P1, RPS3AP33, ZNRF2P1, AC018463.4, GPX1P2, RFPL2, PP2D1, AC092610.12, GRAP2, HSP90AB6P, CTD-2301A4.3, ANGPT2, RP11-309P22.1, ZNF835, ZBED11, LRRC66,
ACVR2B, UCMA, RP11-267M23.7, RP11-505K1.1, AC009313.2, HORMAD2, KATNBL1P2, PYY, SYCE1L, DRD4, TSPAN5, UBE2FP3, AC254952.1, SLC22A8, RASGEF1C, CSMD1, AC092638.2, RP11-560B16.5, OGFOD3, OR5T3, OR2AL1P, FDX1P1, CALM1P1, AC007325.2, NAT2,
AC243734.1, RPL35P4, SPATA6L, RPL9P3, HEATR4, HDAC1P2, PRAMEF19, OR8S1, LIN52, LMF1, GS1-124K5.2, FAM78B, LHX5, ZNF135, OFCC1, APOBEC3D, TNFSF15, C2orf66, IL27, MSI2, MTAPP1, ZNF44, WNT2, FILIP1, RPS3AP12,
ADM5, GOLGA6A, FITM2, G6PC1, KIN, ALG5, CTD-2562G15.2, RASSF6, SLC35A5, FUT1, ZNF30, GLT1D1, FHIP2A, ZC3H8, CLVS1, NEXMIF, PDE6G, ZNF329, MEIS2, EBF1, MRPS23, RPL34P6, CYP17A1, DIP2C, KNDC1,
AIDA, TMC2, FGF20, TNFRSF9, RPS27L, ENTPD2, TCF23, RP11-104G3.7, TRAV39, LYRM7, RP11-458I7.1, CDH4, METTL22, BRI3BPP1, CASP9, PCDHB16, MGST3, BCRP3, RBM17P3, CA14, NRBF2P4, REX1BD, RP11-460I13.6, PLCXD2, METTL1,
GPR137C, TECPR1, HSPBAP1, FOXN4, XXBAC-BCX105D18.9, CYP51A1P3, DPYSL5, NDUFC2, UNC13C, SLC35F4, MITD1, SLC1A6, RP11-353N4.5, RPS6KA5, TRIM60P19, PPT2-EGFL8, ANKDD1A, DEMA1, RPL13AP5, OR51E2, ETFBKMT, RP4-673D20.3, GLB1L, SDCCAG8, SLC6A2,
RFESD, ATP9B, FCRL5, TEKT2, ACAN, KAAG1, TRPM8, IREB2, GRID1, ZNF165, DR1, RPL5P15, RPL7AP71, PTCD3, MYO15A, SOSTDC1, ABCB5, PHACTR1, SLC25A48, DNAH8, HTN1, CLEC2D, PRMT9, CDC20P1, LRRC43,
ANKS1B, LRRC37A9P, MRPL57, ZNF547, SLC24A2, PHACTR3, LRRC27, TNNI3, RPL7P33, FLT3, CTD-2006C1.13, PLCE1, CXCR5, ELMO1, FOLH1, ANKRD26P1, MACROD2, INVS, MESP1, ZNF534, BEND4, MAP9, CEP57L1, ASB3, ZNF485,
ST8SIA5, ADRB1, KCNC1, SNAP29, HEATR6, RPS20P22, TATDN3, GSTO2, MFSD2B, ZNF563, PIPOX, NOXRED1, SCLY, FOXP1, GPR88, RBIS, FADS6, TXN2, LRRIQ3, SEMA3A, COLEC12, GRAMD4P3, MYADML, PCDHB1, RP11-346I3.2,
TMTC3, TLCD5, AC098614.1, MTATP8P1, PRAP1, FIS1, RNF139, KCNH8, NOP56P1, AK8, TASL, POU5F2, RP11-405L18.4, RPL12P23, THSD7A, L2HGDH, DMRTC1B, RP11-749H20.3, TIMM8B, ST8SIA1, OGG1, LRTOMT, LILRA5, HAPLN1, GPM6B,
TBX18, RPL31P61, MOB4, PIK3C3, SENP8, ACER1, SLITRK2, OR9Q1, AC017081.1, AC017081.3, SANBR, RP11-123M21.2, TENM2, RPUSD4, PCDHA4, SKIC8, CCDC169, RUNX1T1, EYA3, SUB1, UQCRQ, DCBLD1, MYOZ2, RP13-93L13.2, RP11-484L7.1,
SAXO2, AC073333.1, MRPS31, RPL31P54, AC092155.1, FBXO4, CNTNAP1, MCF2L2, IGDCC4, NMUR1, ZKSCAN7, CFAP52, RPL24P7, CDIN1, MAP2K4P1, TTC7B, APOC1P1, METTL21A, DQX1, HEBP1, ARSG, HIBCH, ANKRD65, PIGHP1, POLK
